GO term: multicellular organism development
Species: Homo sapiens
Database: Gene Ontology annotations
Description: The biological process whose specific outcome is the progression of a multicellular organism over time from an initial condition (e.g. a zygote or a young adult) to a later condition (e.g. a multicellular animal or an aged adult).
Identifier: GO:0007275
Parent terms: is a multicellular organismal process; is a anatomical structure development
Child terms with annotated genes: cellularization (3); pattern specification process (267); primary sex determination (2); embryo implantation (29); embryo development (539); post-embryonic development (13); germ-line sex determination (1); female sex determination (1); male sex determination (6); cell competition in a multicellular organism (1); tube development (533); cuticle development (2); development of animal secondary sexual characteristics (1); development of primary sexual characteristics (127); female sex differentiation (65); male sex differentiation (86); system development (2713); appendage development (90)
Aspect: biological process
Further genes annotated only to more specific terms: 2960
Evidence codes: TAS traceable author statement

Genes annotated directly (2):
- GCNT2 (glucosaminyl (N-acetyl) transferase 2 (I blood group)): involved in, TAS PMID:9134435
- LEPR (leptin receptor): involved in, TAS PMID:9537324
